Organism: Homo sapiens
Source: DisGeNET, all sources
Class: Mental or Behavioral Dysfunction

Score 0.3 or more (99):
BIN1 APOE APP BCHE CD33 CLU ACE IDE MAPT MTHFR PSEN1 PICALM ABCA7 TOMM40 TREM2 BACE1 PPARG PSEN2 A2M BDNF CST3 EPHA1 CR1 NOS3 TNF
PCDH11X CYP46A1 APOC1 IGF1 PLAU NECTIN2 TFAM CD2AP ACHE ADAM10 ESR1 GSK3B IL1B CHRNA7 DHCR24 HLA-DRB5 INPP5D PLCG2 PRNP RELN SOD2 TF VSNL1 ARC NCSTN
MS4A4A IQCK AMFR ATP5F1A BAX BCL2 CALM1 CASP3 CHRNB2 TPP1 CRH CYP2D6 DPYSL2 EIF2S1 ENO1 F2 HFE HMOX1 IGF1R IGF2 IGF2R INS INSR LEP MAOB
MPO NPY PYY SLC2A4 TPI1 VEGFA SLC30A4 ADAMTS1 PGRMC1 GAPDHS ABI3 WWOX SLC30A6 CASS4 MIR100 MIR146A MIR296 MIR375 MIR505 MIR766 MIR708 SNAR-I MIR3622B MIR4467

Score 0.1 to 0.3 (2):
- SORL1 (sortilin related receptor 1)
- GAB2 (GRB2 associated binding protein 2)

Score below 0.1, mostly text-mined (284):
LRP1, PLD3, MS4A6A, CALHM1, IL6, STH, ABCA1, RPSA, PTPRA, MVP, CTNNA3, UBQLN1, SERPINA3, ALDH2, CTSD, DAPK1, PTK2B, IL10, LRRTM3, CETP, CHAT, DNMT1, GAPDH, GSTM1, GSTT1,
LDLR, LPL, NEDD9, OLR1, PIN1, TLR2, TLR4, VDR, DNMBP, HPGDS, LRRK2, ABCA4, ALOX5, CASP7, CDK1, DNM2, DNMT3A, DNMT3B, ECE1, GRN, HHEX, HMGCR, HSD11B1, IL16, LBP,
MME, POLD1, PPARA, TFCP2, THOP1, TYROBP, VLDLR, XRCC1, UNC5C, ADIPOQ, GSTO1, SLC25A27, WWC1, BACE2, MTHFD1L, ZCWPW1, MARK4, EXOC3L2, IL33, SORCS1, SGO1, MSRB3, BLOC1S3, MIR34A, MS4A4E,
CCR2, ACTG1, ACTG2, AP2A2, AHSG, AMPH, ANK1, ANK3, APBB1, APBB2, APOA1, APOA4, APOD, FAS, ARRB2, ASL, BLMH, CALM3, CASP4, CAT, CAV1, CDKN3, CETN1, CHI3L1, CCR5,
CNR2, COMT, CRHR1, CSF2, CSTB, CTNNA2, CX3CR1, CXADR, CYBA, CYP2J2, CD55, NQO1, DLST, DRD1, DRD2, DRD3, DYRK1A, EGR1, ERBB4, FANCC, FKBP1A, GFAP, GLS, GRK5, GRB2,
GSTP1, CFH, NRG1, HLA-A, HLA-DPB1, HLA-DRA, HLA-DRB1, HSPA1A, HSPA1B, HTR1F, HTR2A, HTR2C, HTR6, IAPP, IL18, JAG2, KLK1, KNG1, KIF11, LAMC2, LEPR, LMNA, LPA, LRP6, LRPAP1,
MAOA, MC1R, MEF2A, MEF2C, NR3C2, CD200, MTRR, MUC6, NGF, NPC1, NRGN, OXT, PAFAH1B1, PCK1, ABCB1, PHF1, PIK3R1, PLA2G4A, PLG, PLIN1, PON1, PON2, PPP1R3A, PRKG1, PTEN,
RBP4, RPS3A, ATXN1, CCL2, CCL5, SET, SLC6A4, SLC8A1, SLC18A3, SNAP25, SNCA, SREBF2, TFF1, TGFB1, TYMS, UBE2I, VCP, ZNF224, PLA2G7, ADAM12, PLA2G6, AGPS, TNK1, MBTPS1, SUCLA2,
SGPL1, CH25H, XPR1, KL, NRXN1, MED17, FHL5, PSMF1, TMEM59, SH3PXD2A, ST18, SV2A, MFN2, AKAP9, APC2, C1D, KAT5, PPARGC1A, FERMT2, PTPN21, NISCH, ACOT7, SIRT2, DKK1, FRMD4B,
SYNM, SIRT1, TARDBP, ZNF521, CNTNAP2, TRPC4AP, ABCA12, SIGLEC8, DISC1, FLVCR1, TBK1, SDF4, PLCE1, NME8, TMEM106B, CNTLN, PINX1, FRMD4A, VPS35, PSENEN, JCAD, STEEP1, CDH23, ABCG5, OBI1,
NEIL1, TREML2, TM2D3, TET1, SHARPIN, PCDH11Y, IMMP2L, PGBD1, TTBK1, GALP, CHRFAM7A, NLRP3, IP6K3, SLC24A4, CPO, HECTD2, SLC2A14, ZFPM1, DCP1B, C9orf72, TRIML2, STOX1, IPMK, EBF3, TAS2R64P,
MCIDAS, ACTBL2, SERPINA13P, MIR185, MIR187, C10orf105, POTEKP, POTEM, SIGLEC14

Disease: Alzheimer Disease, Late Onset
UMLS: C0494463
